14993899-TableS1
Homo sapiens, Harmonizome dataset GeneSigDB Published Gene Signatures

Study: PMID:14993899
Link: http://genesigdb.org/genesigdb/signaturedetail.jsp?signatureId=14993899-TableS1
Set type: PubMedID
Association: gene-PubMedID associations by PubMedID of publication reporting gene signature
Measurement: association by data aggregation

Genes (364):
CD74, IDH2, TOP1, PBX1, NFKB2, SUZ12, GPHN, PIK3CA, ERG, LMO2, COX6C, BCL10, CREB1, RUNX1, FANCC, BCL9, BUB1B, CREBBP, HOXD11, CREB3L2, ERCC2, CCND2, CHN1, SMARCA4, SH3GL1,
MTCP1, NUP98, P2RY8, MDS2, GATA2, ZNF331, IDH1, MDM2, LCP1, KDR, SMARCB1, ARL6IP6, SFPQ, ELL, JAK3, HNRNPA2B1, CDKN2C, IKZF1, NCOA4, CDK4, PDE4DIP, MDM4, RAP2A, MYCN, TPM4,
BCR, MITF, BCL2, CRLF2, FEV, BMPR1A, KDM5A, PIK3R1, PAX5, DDX6, WAS, PRF1, NF1, GATA1, THRAP3, FANCD2, HMGA1, TTL, PAX7, AGRN, FCGR2B, CDH1, FANCG, FGFR1, NSD3,
TRIM27, PER1, KDM6A, IRF4, DDIT3, ETV1, MYC, CHEK2, PRCC, MAP2K4, BCL11A, NSD2, MYH11, WRN, MAF, MLLT1, BCL7A, CLTCL1, NRAS, GATA3, ATIC, KIT, CANT1, SSX2, CBL,
TNFRSF17, MUTYH, HRAS, CCNA1, ERCC4, TSC2, NISCH, KDM5C, TP53, CLTC, HERPUD1, ZNF384, MET, SMO, CD79A, ETV5, ERCC3, OMD, NOTCH1, CDX2, MYCL, CEBPA, SDHC, TPR, LCK,
ELN, HOXC11, CBFB, MAML2, TAL2, MAFB, TAF15, MLLT6, TSC1, PLAG1, ASCC1, KIAA1549, CDK6, NFIB, MN1, PALB2, CCND1, BLM, ERBB2, POU2AF1, EGFR, BRCA1, RECQL4, SLC25A18, EWSR1,
HOXA13, TCF12, REL, FGFR2, ARHGEF12, SOCS1, GAS7, SET, NCOA1, BRCA2, SAMHD1, FLT3, CARS1, KTN1, TCF3, NTRK1, XPA, CBLB, PMS2, DDX5, CTNNB1, MSH6, HOOK3, HIP1, FSTL3,
HOXC13, LASP1, RARA, IGHG1, FH, H4C9, PAFAH1B2, MLH1, ATF1, SRGAP3, COL1A1, STK11, NTRK3, SSX1, PMS1, RBM15, PRDM16, ETV6, PCSK7, ATM, MRTFA, GPC3, NCOA2, TCL1A, FANCE,
PICALM, NUMA1, PDGFB, PCM1, MEN1, OLIG2, BRIP1, CARD11, BCL3, CBFA2T3, HLF, CBLC, FGFR3, RAF1, BRAF, XPC, NACA, NOTCH2, NONO, HOXA11, JAK1, ROS1, SDHB, LHFPL6, IL2,
EPS15, HSPA1L, AKAP9, RPN1, RAP1GDS1, MYH9, TBX3, SSX4, IQSEC3, SYK, FOXL2, MSH2, DICER1, MUC1, RPL22, CRTC3, PHOX2B, PRKAR1A, KLK2, TET2, RET, MSN, ASXL1, NSD1, FLI1,
EZH2, KRAS, MYB, LIFR, LPP, PTEN, DEK, PAX3, ETV4, SDHD, CIC, BCL11B, EP300, AKT2, CCND3, DDX23, APC, ASPSCR1, DIXDC1, GLT1D1, TRIP11, NUP214, GOPC, IL6ST, ITK,
GNAS, TFG, WT1, TPM3, API5, FANCA, EIF4A2, KMT2A, ERCC5, PIM1, TFE3, MLLT10, CYLD, NF2, BRD4, GOLGA5, PPP2R5A, PTPN11, ABL1, FUS, CHIC2, CD79B, ZNF521, CEP43, DDB2,
GMPS, CDH11, PSMC5, NPM1, NR4A3, JAK2, VPS26B, BIRC3, TFRC, FBXW7, VHL, ELK4, PAX8, GNAQ, MLLT3, JUN, ABL2, BRD3, AFDN, DNAJC6, RANBP17, TNFAIP3, PDGFRB, COCH, ACSL3,
TSHR, ARNT, FANCF, SLC24A3, SPARCL1, FIP1L1, PML, BTG1, USP6, HOXD13, ELF4, NIN, MALT1, TAL1, EXT1, HOXA9, LYL1, HMGA2, LMO1, SOD1, MLF1, TMPRSS2, PDGFRA, PPARG, SS18,
UROS, DDX10, TCEA1, SLC45A3, SLC25A15, EXT2, RB1, TLX1, MPL, RAD51B, POU5F1, TFEB, CHCHD7, BCL6
